SUMATRIPTAN
Homo sapiens, Harmonizome dataset DGIdb Drug Targets 2026

A sulfonamide that consists of N,N-dimethyltryptamine bearing an additional (N-methylsulfamoyl)methyl substituent at position 5. Selective agonist for a vascular 5-HT1 receptor subtype (probably a member of the 5-HT1D family). (Chemical Entities of Biological Interest Ontology, CHEBI_10650)

Link: https://dgidb.org/results?searchType=drug&searchTerms=SUMATRIPTAN
Set type: drug
Association: protein-drug associations by data aggregation and curation
Measurement: association by data aggregation

Genes (18):
DBH, AQP4, GNB3, GCG, HTR1F, COMT, HTR1D, HTR5A, HTR1B, HTR1E, BDNF, HTR6, HTR7, HTR1A, OPRM1, HTR2A, DRD2, HTR2B
